# GCUCCUC

Organism: Homo sapiens
Source: miEAA, miRBase Seed family mature

microRNAs (1):
- hsa-miR-4268
